# deoxyribonuclease (pyrimidine dimer) activity

Organism: Canis lupus familiaris
Source: Gene Ontology annotations
Aspect: molecular function
Evidence codes: IEA electronic annotation

Catalysis of the endonucleolytic cleavage near pyrimidine dimers to products with 5'-phosphate.

Genes annotated directly (1):
- DNA2 (DNA replication helicase/nuclease 2): enables, IEA

Identifier: GO:0033892
Parent terms: is a DNA endonuclease activity; is a hydrolase activity, acting on ester bonds
